Organism: Rattus norvegicus
Source: Rat Genome Database disease ontology annotations
Evidence codes: ISO sequence orthology

Genes annotated directly (1):
- Psph (phosphoserine phosphatase): ISO from OMIM; ISO from ClinVar PMID:25741868

Disease: PSPH deficiency
A serine deficiency that has material basis in deficiency of phosphoserine phosphatase impeding the synthesis of L-serine.
Identifier: DOID:0050724
Synonyms: DEFICIENCY OF PHOSPHOSERINE PHOSPHATASE; phosphoserine phosphatase deficiency; PSPHD; PSPH-RELATED CONDITION
Parent terms: is a serine deficiency; is a Growth Disorders; is a Psychomotor Disorders
